autosomal dominant intellectual developmental disorder 1
Homo sapiens, Rat Genome Database disease ontology annotations

An autosomal dominant intellectual developmental disorder that has material basis in an autosomal dominant mutation of the MBD5 gene on chromosome 2q23.1.

Identifier: DOID:0070031
Synonyms: autosomal dominant mental retardation 1; autosomal dominant non-syndromic intellectual disability 1; intellectual disability, autosomal dominant 1; MBD5 associated neurodevelopmental disorder; MBD5-related condition; MRD1
Parent terms: is a autosomal dominant intellectual developmental disorder
Evidence codes: EXP inferred from experiment; IAGP association of genotype and phenotype; ISO sequence orthology

Genes annotated directly (7):
- CDH15 (cadherin 15): IAGP from ClinVar PMID:25741868
- CIC (capicua transcriptional repressor): IAGP from ClinVar PMID:25741868
- GRIA1 (glutamate ionotropic receptor AMPA type subunit 1): IAGP from ClinVar PMID:25741868
- MBD5 (methyl-CpG binding domain protein 5): EXP from CTD; IAGP from ClinVar; IAGP from OMIM; 13 more
- TAOK1 (TAO kinase 1): IAGP from ClinVar PMID:25741868
- WDFY3 (WD repeat and FYVE domain containing 3): IAGP from ClinVar PMID:25741868
- ZMYND11 (zinc finger MYND-type containing 11): IAGP from ClinVar PMID:25741868
